Phenotype: decreased protein localization to centromere during vegetative growth
Species: Schizosaccharomyces pombe
Database: PomBase single-locus phenotype annotations
Description: A cell phenotype observed in the vegetative growth phase of the life cycle in which the localization of a protein to the centromere of a chromosome is decreased.
Identifier: FYPO:0000450
Synonyms: decreased protein localisation to centromere during vegetative growth; decreased protein localisation to chromosome, centromeric region during vegetative growth; decreased protein localization to chromosome, centric region during vegetative growth; decreased protein localization to chromosome, centromeric region during vegetative growth; reduced protein localization to centromere during vegetative growth
Parent terms: is a abnormal protein localization to centromere during vegetative growth; is a decreased protein localization to centromere
Child terms with annotated genes: decreased protein localization to centromere during mitotic metaphase (4); decreased protein localization to centromeric chromatin during vegetative growth (30)

Genes whose perturbation gives this phenotype (18):
- cid12 (poly(A) polymerase Cid12): cid12delta (deletion, Chromatin immunoprecipitation experiment) PMID:16738311
- clr4 (histone lysine H3-K9 methyltransferase (Suv39) Clr4): clr4delta (deletion, Chromatin immunoprecipitation experiment) PMID:20661445; clr4delta (deletion, Other) PMID:21151114; clr4delta (deletion, Chromatin immunoprecipitation experiment) PMID:15947136
- cnp1 (centromere-specific histone H3 CENP-A): cnp1-halftail (partial_amino_acid_deletion, Not assayed or wild type, microscopy) PMID:25619765; cnp1-quartertail (partial_amino_acid_deletion, Not assayed or wild type, microscopy) PMID:25619765; cnp1-tailswap (fusion_or_chimera, Not assayed or wild type, microscopy) PMID:25619765; 4 more
- cnp20 (centromere receptor protein cnp20): cnp20-9 (amino_acid_mutation, Not assayed or wild type, cell growth assay) PMID:34810257
- csi1 (protein Csi1): csi1delta (deletion, microscopy) PMID:23166349
- cut3 (condensin complex SMC subunit Smc4): cut3-477 (amino_acid_mutation, Not assayed or wild type, microscopy) PMID:26832414
- dcr1 (dicer): dcr1delta (deletion, Chromatin immunoprecipitation experiment) PMID:15947136
- epe1 (Jmjc domain-containing protein Epe1): epe1-H297A (amino_acid_mutation, Not assayed or wild type, Chromatin immunoprecipitation experiment) PMID:31206516
- hrk1 (haspin-like kinase Hrk1): hrk1delta (deletion, microscopy) PMID:20929775; hrk1-V91E (amino_acid_mutation, microscopy) PMID:20929775
- hta1 (histone H2A alpha): hta1-S121A (amino_acid_mutation, Not assayed or wild type, cell growth assay) PMID:29769606; hta1-K119E (amino_acid_mutation, Not assayed or wild type, cell growth assay) PMID:29769606; hta1-K119D (amino_acid_mutation, Not assayed or wild type, cell growth assay) PMID:29769606
- hta2 (histone H2A beta): hta2-K119E (amino_acid_mutation, Not assayed or wild type, cell growth assay) PMID:29769606; hta2-K119D (amino_acid_mutation, Not assayed or wild type, cell growth assay) PMID:29769606; hta2-S121A (amino_acid_mutation, Not assayed or wild type, cell growth assay) PMID:29769606
- msc1 (Swr1 complex histone demethylase subunit Msc1): msc1delta (deletion, microscopy) PMID:28827290
- rpb2 (DNA-directed RNA polymerase II subunit Rpb2): rpb2-m203 (amino_acid_mutation, Not assayed or wild type, Chromatin immunoprecipitation experiment) PMID:15947136
- scm3 (CENP-A histone chaperone Scm3): scm3-CYS (partial_amino_acid_deletion, Ectopic, microscopy) PMID:38084929; scm3-19 (amino_acid_mutation, Not assayed or wild type, microscopy) PMID:19217403; scm3-4A (amino_acid_mutation, Ectopic, microscopy) PMID:38084929; 1 more
- sim3 (CENP-A chaperone, NASP family, Sim3): sim3delta (deletion, microscopy) PMID:18158900; sim3-143 (amino_acid_mutation, Not assayed or wild type, microscopy) PMID:18158900; sim3-205 (amino_acid_mutation, Not assayed or wild type, microscopy) PMID:18158900
- spt6 (transcription elongation factor Spt6): spt6delta (deletion, Chromatin immunoprecipitation experiment) PMID:23851719; spt6-1 (partial_amino_acid_deletion, Not assayed or wild type, Chromatin immunoprecipitation experiment) PMID:21844224; spt6-K20 (partial_amino_acid_deletion, Not assayed or wild type, Chromatin immunoprecipitation experiment) PMID:23851719
- ssl3 (cohesin loading factor Ssl3): ssl3-29 (unknown, Not assayed or wild type, Chromatin immunoprecipitation experiment) PMID:18079700
- swi6 (heterochromatin (HP1) family chromodomain protein Swi6): swi6delta (deletion, Chromatin immunoprecipitation experiment) PMID:19454013

Further genes annotated to more specific terms (26):
ago1, chp1, chp2, ckb1, clr3, cwf10, dbp7, dis3, ers1, mcl1, mis15, mis6, pds5, pob3, pol1, prp10, rdp1, rhp6, rnh1, seb1, sfh1, sgo2, snf21, spc7, SPOM_SPAC9G1.08C,
tas3
